Organism: Homo sapiens
Source: Enrichr library Rummagene signatures
Set type: gene sets mined from supplementary tables of open-access papers
Resource: https://rummagene.com/

Labelled down (128):
ADM ADRA2A AMZ1 ANKRD22 ANKRD34A ARTN BAMBI BCOR BTG1 BTG2 C5AR2 CACNA1I CBFA2T3 CBX4 CCNO CDV3 CEBPA CEBPB CITED2 CITED4 CSRNP1 CXCL12 DOK7 EFNA3 EGLN2
ELF3 ENC1 EPS15L1 ERRFI1 ESRP2 ESRRA FBXO32 FCHO1 FMN1 FOSL2 GLIS2 GNAI1 GPR157 GRB7 GREB1 HEG1 HEY2 IER2 IER3 IFITM10 IGFBP5 IRX5 ITPKC ITPRIPL2 KCNF1
KCNK5 KCTD6 KITLG KLF10 KLF4 LMO4 LRRN3 LYPD3 MAP3K1 MAP6D1 MBOAT1 METRNL MICA MICB MISP MREG MYB MYBL1 OSGIN1 P2RY2 PFKFB3 PGR PHLDA1 PHLDA2 PLEKHF1
PLPP3 PPFIA3 PPM1K PPP1R3B PRAG1 PRKCD PRSS22 PTGER3 PTGER4 PXK RAPGEFL1 RARA RBBP8NL RBM24 RHOBTB1 RHOV RND3 RNF223 RTN4RL1 RUNX1 S1PR5 SEMA6A SHISA2 SHOC2 SIAH2
SLC25A29 SLC40A1 SOWAHC SOX2 SOX4 STC1 STC2 SUSD3 SYBU TACSTD2 TENT5C TFAP2C THBS1 TLE1 TLE3 TMEM229B TMPRSS2 TNFRSF12A TNFSF15 TPBG TPRN TRIB1 TRIM8 UGCG USP2
VASN ZFP36L2 ZNF703

Gene list: PMC8967035-pone.0262378.s009.xlsx-5nM Ful down-T47D
Study: PMC8967035
